Compound: oxyphenbutazone
Species: Homo sapiens
Database: DrugCentral

Targets (5):
- FPR1 (formyl peptide receptor 1): gpcr
- NAPRT (nicotinate phosphoribosyltransferase): pKi 9.52; enzyme
- PTGIS (prostaglandin I2 synthase): enzyme
- PTGS1 (prostaglandin-endoperoxide synthase 1): inhibitor; mechanism of action; enzyme
- PTGS2 (prostaglandin-endoperoxide synthase 2): inhibitor; mechanism of action; enzyme
